Organism: Dictyostelium discoideum
Source: Gene Ontology annotations
Aspect: molecular function
Evidence codes: IEA electronic annotation

Genes annotated directly (1):
- Ddaco (hypothetical protein): enables, IEA

GO term: 1-aminocyclopropane-1-carboxylate oxidase activity
Catalysis of the reaction: 1-aminocyclopropane-1-carboxylate + L-ascorbate + O2 = CO2 + dehydroascorbate + ethylene + 2 H2O + hydrogen cyanide. Ethene is also known as ethylene.
Identifier: GO:0009815
Synonyms: ACC oxidase activity
Parent terms: is a oxidoreductase activity, acting on paired donors, with incorporation or reduction of molecular oxygen, reduced ascorbate as one donor, and incorporation of one atom of oxygen
